# single guanine insertion binding

Organism: Gallus gallus
Source: Gene Ontology annotations
Aspect: molecular function
Evidence codes: IEA electronic annotation

Binding to a double-stranded DNA region containing a single guanine insertion or a deletion that results in an unpaired guanine.

Genes annotated directly (3):
- MSH3 (mutS homolog 3): contributes to, IEA
- MSH2 (mutS homolog 2): contributes to, IEA
- MSH6 (mutS homolog 6): contributes to, IEA

Identifier: GO:0032142
Parent terms: is a single base insertion or deletion binding
